# alveolar soft part sarcoma

Organism: Rattus norvegicus
Source: Rat Genome Database disease ontology annotations
Evidence codes: ISO sequence orthology

A soft tissue cancer that is a slow growing tumor of an unknown origin that effects children and effects young adults.

Genes annotated directly (2):
- Aspscr1 (ASPSCR1 tether for SLC2A4, UBX domain containing): ISO from CTD; ISO from OMIM
- Rad21 (RAD21 cohesin complex component): ISO from ClinVar PMID:25006131

Identifier: DOID:4239
Synonyms: adult alveolar soft part sarcoma; ASPS; childhood alveolar soft part sarcoma; pediatric alveolar soft part sarcoma
Parent terms: is a sarcoma; is a skeletal muscle cancer; is a Muscle Tissue Neoplasms
